Gene list: PMC5287109-supp Gad.290940.116 Supplemental Table 1.xlsx-MEM24 V MEM72 MEM24 up-TargetID
Species: Homo sapiens
Database: Enrichr library Rummagene signatures
Study: PMC5287109
Set type: gene sets mined from supplementary tables of open-access papers
Resource: https://rummagene.com/

Labelled up (138):
- TUSC3 (tumor suppressor candidate 3)
- CRYM (crystallin mu)
- ABL2 (ABL proto-oncogene 2, non-receptor tyrosine kinase)
- SPP1 (secreted phosphoprotein 1)
- GPR19 (G protein-coupled receptor 19)
- DDIT4 (DNA damage inducible transcript 4)
- IL4R (interleukin 4 receptor)
- GPATCH2 (G-patch domain containing 2)
- CMTM3 (CKLF like MARVEL transmembrane domain containing 3)
- FOS (Fos proto-oncogene, AP-1 transcription factor subunit)
- SLC3A2 (solute carrier family 3 member 2)
- EMP1 (epithelial membrane protein 1)
- SERPINF1 (serpin family F member 1)
- SETBP1 (SET binding protein 1)
- RNF25 (ring finger protein 25)
- SERPINB8 (serpin family B member 8)
- SCG2 (secretogranin II)
- CEP152 (centrosomal protein 152)
- AGO3 (argonaute RISC catalytic component 3)
- KHDRBS3 (KH RNA binding domain containing, signal transduction associated 3)
- DPP7 (dipeptidyl peptidase 7)
- NES (nestin)
- DUSP4 (dual specificity phosphatase 4)
- TTYH1 (tweety family member 1)
- METRNL (meteorin like, glial cell differentiation regulator)
- TSHZ3 (teashirt zinc finger homeobox 3)
- NUP98 (nucleoporin 98 and 96 precursor)
- S100A1 (S100 calcium binding protein A1)
- IL7R (interleukin 7 receptor)
- PMEPA1 (prostate transmembrane protein, androgen induced 1)
- AKIRIN1 (akirin 1)
- COL5A3 (collagen type V alpha 3 chain)
- GREM2 (gremlin 2, DAN family BMP antagonist)
- TRIM61 (tripartite motif containing 61)
- DKK1 (dickkopf Wnt signaling pathway inhibitor 1)
- QTRT1 (queuine tRNA-ribosyltransferase catalytic subunit 1)
- GEM (GTP binding protein overexpressed in skeletal muscle)
- PMAIP1 (phorbol-12-myristate-13-acetate-induced protein 1)
- ROBO2 (roundabout guidance receptor 2)
- PLTP (phospholipid transfer protein)
- PRKAR1A (protein kinase cAMP-dependent type I regulatory subunit alpha)
- HRK (harakiri, BCL2 interacting protein)
- NHS (NHS actin remodeling regulator)
- LEMD1 (LEM domain containing 1)
- KCNF1 (potassium voltage-gated channel modifier subfamily F member 1)
- SNAP25 (synaptosome associated protein 25)
- PDLIM4 (PDZ and LIM domain 4)
- LHFPL2 (LHFPL tetraspan subfamily member 2)
- MAPK4 (mitogen-activated protein kinase 4)
- RBMX (RNA binding motif protein X-linked)
- ANXA10 (annexin A10)
- BCAN (brevican)
- BZW1 (basic leucine zipper and W2 domains 1)
- HMGA1 (high mobility group AT-hook 1)
- RPL13 (ribosomal protein L13)
- LARGE1 (LARGE xylosyl- and glucuronyltransferase 1)
- DCBLD2 (discoidin, CUB and LCCL domain containing 2)
- MCL1 (MCL1 apoptosis regulator, BCL2 family member)
- HNRNPA1L3 (heterogeneous nuclear ribonucleoprotein A1 like 3)
- S100A13 (S100 calcium binding protein A13)
- BTD (biotinidase)
- ZEB2 (zinc finger E-box binding homeobox 2)
- CTNNAL1 (catenin alpha like 1)
- UPP1 (uridine phosphorylase 1)
- ANKDD1A (ankyrin repeat and death domain containing 1A)
- ARL9 (ARF like GTPase 9)
- SOX2 (SRY-box transcription factor 2)
- GPRC5A (G protein-coupled receptor class C group 5 member A)
- IRS1 (insulin receptor substrate 1)
- ARRDC4 (arrestin domain containing 4)
- BASP1 (brain abundant membrane attached signal protein 1)
- SLC4A7 (solute carrier family 4 member 7)
- TNC (tenascin C)
- PLEKHA5 (pleckstrin homology domain containing A5)
- IER5L (immediate early response 5 like)
- CASP5 (caspase 5)
- ARID5B (AT-rich interaction domain 5B)
- AFF3 (ALF transcription elongation factor 3)
- KCTD15 (potassium channel tetramerization domain containing 15)
- SYT7 (synaptotagmin 7)
- PHTF1 (putative homeodomain transcription factor 1)
- TCERG1L (transcription elongation regulator 1 like)
- TMEM164 (transmembrane protein 164)
- PLD1 (phospholipase D1)
- NR4A2 (nuclear receptor subfamily 4 group A member 2)
- RALGPS2 (Ral GEF with PH domain and SH3 binding motif 2)
- DRAP1 (DR1 associated protein 1)
- PDE4B (phosphodiesterase 4B)
- PLAT (plasminogen activator, tissue type)
- CASP4 (caspase 4)
- BCL2 (BCL2 apoptosis regulator)
- TUBB2A (tubulin beta 2A class IIa)
- CAV1 (caveolin 1)
- CHRM3 (cholinergic receptor muscarinic 3)
- DCT (dopachrome tautomerase)
- CHGB (chromogranin B)
- SPOCD1 (SPOC domain containing 1)
- FYN (FYN proto-oncogene, Src family tyrosine kinase)
- IFRD1 (interferon related developmental regulator 1)
- LYPD1 (LY6/PLAUR domain containing 1)
- RUNX1 (RUNX family transcription factor 1)
- BOLA2 (bolA family member 2)
- SNCA (synuclein alpha)
- CASP1 (caspase 1)
- ONECUT1 (one cut homeobox 1)
- ZNF608 (zinc finger protein 608)
- DENND5B (DENN domain containing 5B)
- PPP1R18 (protein phosphatase 1 regulatory subunit 18)
- CHORDC1 (cysteine and histidine rich domain containing 1)
- FLRT2 (fibronectin leucine rich transmembrane protein 2)
- HNRNPA1L2 (heterogeneous nuclear ribonucleoprotein A1 like 2)
- CEMIP (cell migration inducing hyaluronidase 1)
- BDNF (brain derived neurotrophic factor)
- EVA1A (eva-1 homolog A, regulator of programmed cell death)
- PLPP4 (phospholipid phosphatase 4)
- CITED1 (Cbp/p300 interacting transactivator with ED-rich tail 1)
- AXL (AXL receptor tyrosine kinase)
- VASP (vasodilator stimulated phosphoprotein)
- CSGALNACT1 (chondroitin sulfate N-acetylgalactosaminyltransferase 1)
- EFNB2 (ephrin B2)
- AHR (aryl hydrocarbon receptor)
- HNRNPA1 (heterogeneous nuclear ribonucleoprotein A1)
- PTPRK (protein tyrosine phosphatase receptor type K)
- TOB1 (transducer of ERBB2, 1)
- RUNX3 (RUNX family transcription factor 3)
- BOLA2B (bolA family member 2B)
- CLIP2 (CAP-Gly domain containing linker protein 2)
- ANXA2 (annexin A2)
- FAT1 (FAT atypical cadherin 1)
- MGST1 (microsomal glutathione S-transferase 1)
- BMAL1 (basic helix-loop-helix ARNT like 1)
- NRP1 (neuropilin 1)
- IL11 (interleukin 11)
- TUBB (tubulin beta class I)
- ANXA2P2 (annexin A2 pseudogene 2)
- ADGRG1 (adhesion G protein-coupled receptor G1)
- ITGA6 (integrin subunit alpha 6)
- IGF2BP2 (insulin like growth factor 2 mRNA binding protein 2)
